Organism: Homo sapiens
Source: Gene Ontology annotations
Aspect: cellular component
Evidence codes: EXP inferred from experiment; IBA biological aspect of ancestor; IDA direct assay; IEA electronic annotation; IPI physical interaction; NAS non-traceable author statement

Genes annotated directly (31):
- AMBRA1 (autophagy and beclin 1 regulator 1): part of, NAS PMID:25499913
- ARIH1: colocalizes with, IDA PMID:24076655
- CDKN1B (cyclin dependent kinase inhibitor 1B): part of, IDA PMID:21628527
- COP1: part of, IDA PMID:14739464
- CRBN (cereblon): part of, IDA PMID:20223979; NAS PMID:25108355; IBA
- CUL4A (cullin 4A): part of, IDA PMID:12732143; IDA PMID:14739464; NAS PMID:16861906; NAS PMID:16949367; 16 more
- CUL4B (cullin 4B): part of, NAS PMID:16949367; EXP PMID:22118460; NAS PMID:28212551; IEA
- DCAF1 (DDB1 and CUL4 associated factor 1): part of, IPI PMID:34595758
- DCAF10 (DDB1 and CUL4 associated factor 10): part of, NAS PMID:16949367
- DCAF11 (DDB1 and CUL4 associated factor 11): part of, NAS PMID:16949367
- DCAF12 (DDB1 and CUL4 associated factor 12): part of, NAS PMID:16949367
- DCAF13 (DDB1 and CUL4 associated factor 13): part of, NAS PMID:16949367
- DCAF15 (DDB1 and CUL4 associated factor 15): part of, IPI PMID:31693891
- DCAF16 (DDB1 and CUL4 associated factor 16): part of, NAS PMID:16949367
- DCAF17 (DDB1 and CUL4 associated factor 17): part of, NAS PMID:16949367
- DCAF4 (DDB1 and CUL4 associated factor 4): part of, NAS PMID:30945288
- DCAF5 (DDB1 and CUL4 associated factor 5): part of, NAS PMID:29691401
- DCAF6 (DDB1 and CUL4 associated factor 6): part of, NAS PMID:28212551
- DCAF7 (DDB1 and CUL4 associated factor 7): part of, NAS PMID:16949367
- DCAF8 (DDB1 and CUL4 associated factor 8): part of, NAS PMID:16949367
- DDA1 (DET1 and DDB1 associated 1): part of, IPI PMID:31693891
- DDB1 (damage specific DNA binding protein 1): part of, IDA PMID:12732143; IDA PMID:14739464; NAS PMID:16861906; NAS PMID:16949367; 14 more
- DDB2 (damage specific DNA binding protein 2): part of, EXP PMID:22118460; IEA
- DET1: part of, IDA PMID:14739464
- DTL: part of, NAS PMID:16861906; IDA PMID:17085480; IDA PMID:18794347; IDA PMID:20129063; 1 more
- ERCC8: part of, IDA PMID:12732143; IPI PMID:22118460; IBA
- GLMN (glomulin): part of, IPI with CUL4A PMID:22405651
- PHIP (PHIP subunit of CUL4-Ring ligase complex): part of, NAS PMID:16949367
- RBX1 (ring-box 1): part of, IDA PMID:12732143; IDA PMID:14739464; NAS PMID:16861906; NAS PMID:16949367; 15 more
- TRPC4AP (transient receptor potential cation channel subfamily C member 4 associated protein): part of, IDA PMID:20551172; IEA; IBA
- WDTC1 (WD and tetratricopeptide repeats 1): part of, IDA PMID:27113764

GO term: Cul4A-RING E3 ubiquitin ligase complex
A ubiquitin ligase complex in which a cullin from the Cul4A subfamily and a RING domain protein form the catalytic core; substrate specificity is conferred by an adaptor protein.
Identifier: GO:0031464
Synonyms: CDL4 complex; CRL4 complex; cullin-RING ligase 4A; DCX complex
Parent terms: is a Cul4-RING E3 ubiquitin ligase complex
